Relations of Homo sapiens DYNC1LI2 in MSigDB transcription factor motif sets, through Pathway Commons

DYNC1LI2 has its expression controlled by CEBPA.